# GW632580X

Organism: Homo sapiens
Source: Probes & Drugs

Targets (8):
- ACAD8 (acyl-CoA dehydrogenase family member 8): inhibitor; biochemical pActivity 5.79
- AGPS (alkylglycerone phosphate synthase): inhibitor; biochemical pActivity 5.78
- CSF1R (colony stimulating factor 1 receptor): inhibitor; biochemical pActivity 7.94; cellular pActivity 6.48
- MAP2K2 (mitogen-activated protein kinase kinase 2): inhibitor; biochemical pActivity 5.79
- NNT (nicotinamide nucleotide transhydrogenase): inhibitor; biochemical pActivity 5.72
- NTRK1 (neurotrophic receptor tyrosine kinase 1): inhibitor; biochemical pActivity 6.2
- NTRK2 (neurotrophic receptor tyrosine kinase 2): inhibitor; biochemical pActivity 7.44
- NTRK3 (neurotrophic receptor tyrosine kinase 3): inhibitor; biochemical pActivity 6.92
